U6 snRNP
Rattus norvegicus, Gene Ontology annotations

A ribonucleoprotein complex that contains small nuclear RNA U6, the Lsm2-8 heptameric ring complex, as well as several proteins that are unique to the U6 snRNP, most of which remain associated with the U6 snRNA both while the U6 snRNP is free or assembled into the U4/U6 snRNP or into a series of spliceosomal complexes.

Identifier: GO:0005688
Synonyms: snRNP U6
Parent terms: is a spliceosomal snRNP complex
Aspect: cellular component
Evidence codes: IBA biological aspect of ancestor; IEA electronic annotation; ISO sequence orthology

Genes annotated directly (1):
- Ddx39b (DExD-box helicase 39B): part of, ISO

Genes annotated directly: part of, IBA (4):
Lsm7 Lsm6l1 Lsm6 Lsm5l1

Genes annotated directly: part of, IEA (631):
LOC120093276, LOC120093277, LOC120093279, LOC120093280, LOC120093281, LOC120093282, LOC120093283, LOC120093284, LOC120093285, LOC120093287, LOC120093288, LOC120093289, LOC120093290, LOC120093292, LOC120093293, LOC120093294, LOC120093295, LOC120093296, LOC120093298, LOC120093299, LOC120093300, LOC120093303, LOC120093304, LOC120093305, LOC120093306,
LOC120093307, LOC120093308, LOC120093311, LOC120093312, LOC120093314, LOC120093315, LOC120093510, LOC120093897, LOC120093899, LOC120093900, LOC120093901, LOC120093902, LOC120093903, LOC120093904, LOC120093905, LOC120093906, LOC120093907, LOC120093908, LOC120093909, LOC120093910, LOC120093911, LOC120093913, LOC120093916, LOC120093917, LOC120093918,
LOC120093921, LOC120093922, LOC120093923, LOC120093924, LOC120093927, LOC120093928, LOC120094049, LOC120094050, LOC120094051, LOC120094052, LOC120094053, LOC120094054, LOC120094055, LOC120094056, LOC120094401, LOC120094402, LOC120094404, LOC120094405, LOC120094407, LOC120094408, LOC120094409, LOC120094410, LOC120094411, LOC120094412, LOC120094415,
LOC120094417, LOC120094420, LOC120094421, LOC120094423, LOC120094424, LOC120094553, LOC120094554, LOC120094555, LOC120094556, LOC120094557, LOC120094558, LOC120094559, LOC120094560, LOC120094562, LOC120094859, LOC120094860, LOC120094861, LOC120094862, LOC120094863, LOC120094864, LOC120094866, LOC120094867, LOC120094869, LOC120094870, LOC120094872,
LOC120094972, LOC120094973, LOC120094974, LOC120094975, LOC120094976, LOC120094977, LOC120094978, LOC120094979, LOC120094980, LOC120094981, LOC120094982, LOC120094983, LOC120094984, LOC120094985, LOC120094986, LOC120095349, LOC120095351, LOC120095353, LOC120095354, LOC120095357, LOC120095358, LOC120095359, LOC120095360, LOC120095361, LOC120095362,
LOC120095363, LOC120095364, LOC120095365, LOC120095366, LOC120095367, LOC120095368, LOC120095369, LOC120095371, LOC120095372, LOC120095373, LOC120095375, LOC120095376, LOC120095378, LOC120095499, LOC120095500, LOC120095501, LOC120095502, LOC120095503, LOC120095504, LOC120095505, LOC120095506, LOC120095507, LOC120095709, LOC120095710, LOC120095711,
LOC120095713, LOC120095714, LOC120095715, LOC120095716, LOC120095717, LOC120095806, LOC120095807, LOC120095808, LOC120095809, LOC120095810, LOC120095811, LOC120095812, LOC120095813, LOC120095814, LOC120095815, LOC120095816, LOC120095817, LOC120095818, LOC120095819, LOC120095820, LOC120096092, LOC120096093, LOC120096094, LOC120096095, LOC120096097,
LOC120096099, LOC120096101, LOC120096102, LOC120096368, LOC120096369, LOC120096443, LOC120096444, LOC120096445, LOC120096446, LOC120096447, LOC120096448, LOC120096449, LOC120096450, LOC120096451, LOC120096452, LOC120096453, LOC120096454, LOC120096455, LOC120096456, LOC120096457, LOC120096463, LOC120096464, LOC120096465, LOC120096466, LOC120096738,
LOC120096739, LOC120096740, LOC120096741, LOC120096742, LOC120096743, LOC120096744, LOC120096745, LOC120096746, LOC120096747, LOC120096748, LOC120096749, LOC120096750, LOC120096751, LOC120096752, LOC120096754, LOC120096755, LOC120096756, LOC120096757, LOC120096758, LOC120096759, LOC120096760, LOC120096762, LOC120096869, LOC120096870, LOC120096871,
LOC120096872, LOC120096873, LOC120096874, LOC120096875, LOC120097193, LOC120097198, LOC120097200, LOC120097201, LOC120097203, LOC120097204, LOC120097295, LOC120097296, LOC120097297, LOC120097298, LOC120097299, LOC120097300, LOC120097301, LOC120097303, LOC120097304, LOC120097305, LOC120097306, LOC120097307, LOC120097308, LOC120097309, LOC120097310,
LOC120097311, LOC120097314, LOC120097315, LOC120097316, LOC120097318, LOC120097642, LOC120097645, LOC120097646, LOC120097647, LOC120097648, LOC120097649, LOC120097650, LOC120097651, LOC120097652, LOC120097653, LOC120097655, LOC120097656, LOC120097657, LOC120097658, LOC120097659, LOC120097660, LOC120097662, LOC120097663, LOC120097664, LOC120098035,
LOC120098036, LOC120098037, LOC120098038, LOC120098039, LOC120098040, LOC120098042, LOC120098043, LOC120098044, LOC120098045, LOC120098046, LOC120098047, LOC120098048, LOC120098049, LOC120098050, LOC120098051, LOC120098054, LOC120098056, LOC120098057, LOC120098423, LOC120098427, LOC120098428, LOC120098429, LOC120098430, LOC120098431, LOC120098432,
LOC120098433, LOC120098434, LOC120098435, LOC120098436, LOC120098437, LOC120098438, LOC120098441, LOC120098442, LOC120098444, LOC120098446, LOC120098447, LOC120098448, LOC120098667, LOC120098669, LOC120098670, LOC120098742, LOC120098743, LOC120098745, LOC120098747, LOC120098749, LOC120098750, LOC120098751, LOC120098752, LOC120098753, LOC120099040,
LOC120099041, LOC120099042, LOC120099043, LOC120099044, LOC120099045, LOC120099046, LOC120099047, LOC120099048, LOC120099051, LOC120099054, LOC120099390, LOC120099391, LOC120099392, LOC120099393, LOC120099394, LOC120099395, LOC120099397, LOC120099398, LOC120099399, LOC120099400, LOC120099402, LOC120099403, LOC120099404, LOC120099405, LOC120099406,
LOC120099407, LOC120099409, LOC120099410, LOC120099411, LOC120099412, LOC120099413, LOC120099414, LOC120099415, LOC120099418, LOC120099419, LOC120099420, LOC120099422, LOC120099423, LOC120099424, LOC120099426, LOC120099428, LOC120099429, LOC120099430, LOC120099431, LOC120099555, LOC120099556, LOC120099557, LOC120099558, LOC120099559, LOC120099560,
LOC120099618, LOC120099619, LOC120100123, LOC120100124, LOC120100125, LOC120100126, LOC120100127, LOC120100128, LOC120100129, LOC120100134, LOC120100137, LOC120100140, LOC120100142, LOC120100143, LOC120100145, LOC120100146, LOC120100148, LOC120100150, LOC120100151, LOC120100152, LOC120100153, LOC120100154, LOC120100155, LOC120100158, LOC120100161,
LOC120100164, LOC120100165, LOC120100168, LOC120100169, LOC120100171, LOC120100172, LOC120100175, LOC120100182, LOC120100194, LOC120100195, LOC120100199, LOC120101144, LOC120101145, LOC120101146, LOC120101147, LOC120101148, LOC120101149, LOC120101150, LOC120101151, LOC120101154, LOC120101155, LOC120101157, LOC120101158, LOC120101159, LOC120101160,
LOC120101161, LOC120101162, LOC120101163, LOC120101165, LOC120101166, LOC120101167, LOC120101168, LOC120101170, LOC120101171, LOC120101172, LOC120101176, LOC120101181, LOC120101182, LOC120101183, LOC120101188, LOC120101192, LOC120101201, LOC120101204, LOC120101205, LOC120101206, LOC120101207, LOC120101208, LOC120101209, LOC120101933, LOC120101934,
LOC120101936, LOC120101941, LOC120101945, LOC120101948, LOC120101949, LOC120101950, LOC120101953, LOC120101955, LOC120101961, LOC120101962, LOC120101966, LOC120101970, LOC120101973, LOC120101977, LOC120102131, LOC120102132, LOC120102133, LOC120102134, LOC120102561, LOC120102563, LOC120102564, LOC120102565, LOC120102568, LOC120102571, LOC120102572,
LOC120102573, LOC120102574, LOC120102575, LOC120102576, LOC120102579, LOC120102581, LOC120102583, LOC120102584, LOC120102585, LOC120102586, LOC120102587, LOC120102589, LOC120102590, LOC120102592, LOC120102593, LOC120102594, LOC120102595, LOC120102598, LOC120102600, LOC120102605, LOC120103186, LOC120103187, LOC120103188, LOC120103189, LOC120103190,
LOC120103192, LOC120103193, LOC120103194, LOC120103195, LOC120103197, LOC120103198, LOC120103199, LOC120103200, LOC120103201, LOC120103203, LOC120103204, LOC120103205, LOC120103206, LOC120103207, LOC120103209, LOC120103211, LOC120103214, LOC120103217, LOC120103219, LOC120103221, LOC120103222, LOC120103223, LOC120103227, LOC120103228, LOC120103229,
LOC120103232, LOC120103233, LOC120103384, LOC120103385, LOC120103386, LOC120103388, Lsm3, Lsm8, Rnu6-1001, Rnu6-1015, Rnu6-107, Rnu6-1089, Rnu6-1136, Rnu6-1158, Rnu6-1168, Rnu6-1195, Rnu6-1205, Rnu6-1267, Rnu6-1286, Rnu6-1303, Rnu6-131, Rnu6-136, Rnu6-173, Rnu6-181, Rnu6-198,
Rnu6-210, Rnu6-212, Rnu6-22, Rnu6-233, Rnu6-249, Rnu6-259, Rnu6-26, Rnu6-260, Rnu6-278, Rnu6-28, Rnu6-317, Rnu6-318, Rnu6-321, Rnu6-33, Rnu6-383, Rnu6-395, Rnu6-433, Rnu6-434, Rnu6-446, Rnu6-45, Rnu6-48, Rnu6-480, Rnu6-482, Rnu6-492, Rnu6-503,
Rnu6-524, Rnu6-525, Rnu6-543, Rnu6-546, Rnu6-561, Rnu6-571, Rnu6-572, Rnu6-588, Rnu6-592, Rnu6-604, Rnu6-613, Rnu6-630, Rnu6-632, Rnu6-641, Rnu6-65, Rnu6-651, Rnu6-67, Rnu6-672, Rnu6-698, Rnu6-722, Rnu6-738, Rnu6-75, Rnu6-760, Rnu6-767, Rnu6-783,
Rnu6-799, Rnu6-8, Rnu6-806, Rnu6-81, Rnu6-826, Rnu6-841, Rnu6-856, Rnu6-884, Rnu6-886, Rnu6-891, Rnu6-899, Rnu6-909, Rnu6-936, Rnu6-946, Rnu6-95, Rnu6-959, Rnu6-968, Rnu6-982, Rnu6-985, Rnu6-993, Rnu6-999, U6l1, U6l10, U6l11, U6l12,
U6l3, U6l4, U6l5, U6l6, U6l8, U6l9
